Organism: Danio rerio
Source: Alliance of Genome Resources disease annotations
Evidence codes: IEA electronic annotation

Associated genes (9):
- dre-mir-139 (microRNA 139): marker via orthology, IEA based on MIR139 (Hsa)
- eef2a.1 (eukaryotic translation elongation factor 2a, tandem duplicate 1): marker via orthology, IEA based on EEF2 (Hsa)
- eef2a.2 (eukaryotic translation elongation factor 2a, tandem duplicate 2): marker via orthology, IEA based on EEF2 (Hsa)
- eef2b (eukaryotic translation elongation factor 2b): marker via orthology, IEA based on EEF2 (Hsa)
- eef2l2 (eukaryotic translation elongation factor 2, like 2): marker via orthology, IEA based on EEF2 (Hsa)
- lrrc32 (leucine rich repeat containing 32): implicated via orthology, IEA based on LRRC32 (Hsa)
- ncam1a (neural cell adhesion molecule 1a): marker via orthology, IEA based on NCAM1 (Hsa)
- ncam1b (neural cell adhesion molecule 1b): marker via orthology, IEA based on NCAM1 (Hsa)
- sufu (suppressor of fused homolog (Drosophila)): marker via orthology, IEA based on SUFU (Hsa), Sufu (Rno)

Disease: brain glioblastoma multiforme
A brain glioma that has material basis in abnormally proliferating cells derives from glial cells, has symptom seizure, headaches, nausea and vomiting, memory loss, changes to personality, mood or concentration; and localized neurological problems.
Identifier: DOID:3073
Synonyms: brain glioblastoma; glioblastoma multiforme of brain
Parent terms: is a brain glioma; is a glioblastoma
